Organism: Rattus norvegicus
Source: Rat Genome Database disease ontology annotations
Evidence codes: IEP expression pattern; ISO sequence orthology

Genes annotated directly (5):
- Eef2 (eukaryotic translation elongation factor 2): ISO PMID:24589652
- Lrrc32 (leucine rich repeat containing 32): treatment, ISO PMID:40873341
- Mir139 (microRNA 139): ISO PMID:26449464
- Ncam1 (neural cell adhesion molecule 1): disease progression, ISO PMID:20219118
- Sufu (SUFU negative regulator of hedgehog signaling): IEP PMID:30790292

Disease: brain glioblastoma multiforme
A brain glioma that has material basis in abnormally proliferating cells derives from glial cells, has symptom seizure, headaches, nausea and vomiting, memory loss, changes to personality, mood or concentration; and localized neurological problems.
Identifier: DOID:3073
Synonyms: brain glioblastoma; glioblastoma multiforme of brain
Parent terms: is a brain glioma; is a glioblastoma
